# KLF17 (KLF transcription factor 17)

Organism: Homo sapiens
Source: ChEA3 tissue library, muscle
Content: genes co-expressed with the factor in samples of this tissue

Co-expressed genes (300):
ATP5PBP7, FRG2C, FRG2B, PRAMEF15, NLRP4, TRIM51BP, HNRNPCL2, TRIM53CP, SLC34A2, PRAMEF8, CTB-25J19.1, TRIM43B, RP11-60C6.5, FAM90A28P, TRIM51, TRIM48, CCNA1, RPL7P35, PRAMEF33, RFPL4B, TRIM43, PNP, ZSCAN4, PRAMEF20, MBD3L5,
RP11-321E2.13, RP11-554D14.4, RP11-432M8.17, PRAMEF28P, PRAMEF26, RFPL2, RP11-366M4.8, RP11-60C6.8, PRAMEF36P, NT5C1B-RDH14, TRIM51DP, TRIM49B, TRIM43CP, TRIM51CP, RP11-432M8.2, KHDC1L, KHDC1P1, PRAMEF14, TPRX1, PRAMEF9, TRIM49C, PRR23D1, FAM90A27P, RP11-366M4.14, AC073135.3,
ZSCAN5C, RP11-432M8.11, RP11-432M8.8, RFPL1, KLF18, ZSCAN5DP, PRAMEF6, RP11-60C6.6, RP11-432M8.13, NEUROG2, CTC-512J14.5, PRR23D2, FRG2, HNRNPCL3, ALYREF, NT5C1B, ZNF280A, ZNF705EP, PRAMEF5, TPRX2, PRAMEF25, TRIM64FP, KDM4E, TRIM51HP, TRIM64,
RP11-123G9.1, RP11-265D19.6, PRAMEF12, RP11-56P9.11, ZNF217, MBD3L2, PRAMEF1, FRG2EP, DUXA, PRSS58, LEUTX, RP11-321E2.6, TRIM53BP, RP11-735A19.2, SSU72L4, FAM90A25P, AC004870.5, PRAMEF13, TRIM51G, HNRNPCL1, CTC-360J11.5, SSU72L5, CTD-2132H18.5, PRAMEF11, RP11-432M8.9,
KRT19P1, ZNF296, DNTT, TRIM51FP, SIAH1, RP11-56P9.4, DPPA3, ZSCAN5B, MBD3L3, C1DP2, NXF1, PRAMEF17, RP11-257K9.8, AC073135.2, TRIM51EP, FOXR1, PRAMEF10, TRIM53AP, STARP1, ALPG, RP11-506B6.7, ZNF705A, RBBP6, RP11-707M1.9, PRAMEF22,
CTD-2325A15.3, RFPL3S, DBR1, RP11-313I2.10, PRAMEF18, SNAI1P1, SSU72L2, RP11-321E2.5, TRIM64B, PRELID3BP4, RP11-72M10.5, RP11-366M4.19, RP11-440D17.5, PRAMEF7, TAF4B, RP11-360K13.2, DEFB119, PRAMEF30P, FAM90A2P, ZNF679, RP11-738O11.9, ATP5PBP3, TRIM49D1, PRELID3BP6, RP11-107P7.1,
GTF2F1, CTC-360J11.6, RP11-63E5.1, PRAMEF27, C1DP3, B3GALNT2P1, ODC1, PRAMEF2, BRDTP1, TRIM49D2, AL031601.4, RP11-440D17.1, TRIM64EP, CLEC17A, RP11-321E2.11, ZNF705D, RP11-321E2.10, TFIP11, RFPL3, FAM90A17, PRAMEF4, RP11-1217F2.22, RP11-313I2.7, RP11-219H23.2, RBMXP4,
ZNF705G, AL008723.1, C1DP4, RP11-351I21.7, ZNF735, PSPN, RP11-88I21.1, RP11-432M8.19, ZNF551, PRAMEF19, ZNHIT6, RP11-471N19.1, ZIM3, PRAMEF32P, SRSF8, FAM90A10, ZNF214, FAM90A23, RP11-72M10.8, RP11-432M8.3, DUSP21, PTP4A1, SPTY2D1, INSM1, EOMES,
USP29, SPANXN3, CT476828.11, CT476828.22, USP17L8, CKBP1, AC084121.17, RP11-1236K1.8, BECN2, PRAMEF35P, TRIM49, OR2W6P, PHB1P11, RP11-357K9.2, HMGB3P23, AC018892.8, RP11-292I17.1, RP11-10F11.3, CTC-287O8.1, BHLHE22, CTR9, FRG2FP, CTB-14A14.2, KRT8P50, PRAMEF34P,
SSU72L6, NFYA, FOXO1B, UBTFL7, AC009237.4, H1-6, RFPL4A, RP11-435F17.3, MAP2K4P1, RP11-1195F20.7, RP11-432M8.12, FAHD2P1, OR2B6, ARC, EEF1A1P36, PRR20C, RP11-163O19.16, RP11-72M10.2, SLC10A4, DUXB, FBXO33, FAM90A13, SPAG11A, PRR20A, PRR20B,
PRR20D, PRR20E, UBTFL6, USP17L7, PRELID3BP7, SPMAP2, RFPL4AL1, RP11-456P18.2, PRAMEF31P, OR10H1, KLHL15, UBTFL1, YTHDC1, CCR8, TRIM36, TRIM60, TRIM64DP, SETP21, SIRT1, PIGHP1, FAM218A, AP000648.3, RP11-365H23.1, TAS2R2, FAM90A9,
SPANXN5, DDIAS, UBTFL5, RP11-314N2.2, SRRT, ZNF705B, MED26, OXSR1, RP11-404J24.1, RP11-707M1.7, AVPI1, TRIM64C, RP1-102E24.6, RP11-358N4.6, RP11-163O19.1, SYNJ1, TRPC5OS, UTS2, FTLP16, RP1-131F15.2, RP11-72M10.7, SOX9, FAM90A15, RP11-680E19.2, NUP58P1
